GOBP_RESPONSE_TO_FOOD
Homo sapiens, MSigDB 2026.2.Hs, GO biological process

response to food

Exact source: GO:0032094

Members (39):
ADCY3 AGRP BBS2 BBS4 BCL10 CARTPT CPS1 CYP1A1 FBN1 G6PC1 G6PD GAST GDF15 GFRAL GHR GHRH GHRL GHSR GPR45 HSD11B2 LEP MC4R MGRN1 MKKS MPO
NENF NPFF NPY NTSR1 OXT PLEC POMC PPARA PRKCG SLC16A1 SPX SREBF1 TRPA1 UCN
